Coronal craniosynostosis
Homo sapiens, Human Phenotype Ontology gene annotations

Premature closure of the coronal suture of skull.

Identifier: HP:0004440
Synonyms: Coronal suture craniosynostosis; Coronal suture synostosis; Craniosynostosis of coronal suture
Parent terms: is a Craniosynostosis
Child terms with annotated genes: Unicoronal synostosis (8); Bicoronal synostosis (13)

Genes with this phenotype in their diseases (24):
- FGFR2 (fibroblast growth factor receptor 2): Saethre-Chotzen syndrome (ORPHA:794, very frequent); Apert syndrome (ORPHA:87, very frequent); FGFR2-related bent bone dysplasia (ORPHA:313855, very frequent); 7 more
- TCOF1 (treacle ribosome biogenesis factor 1): Treacher Collins syndrome 1 (OMIM:154500, 1/4)
- SPECC1L (sperm antigen with calponin homology and coiled-coil domains 1 like): Teebi hypertelorism syndrome 1 (OMIM:145420, 1/2)
- POR (cytochrome p450 oxidoreductase): Antley-Bixler syndrome without genital anomalies or disordered steroidogenesis (OMIM:207410)
- FGFR1 (fibroblast growth factor receptor 1): Pfeiffer syndrome (OMIM:101600); Jackson-Weiss syndrome (OMIM:123150, 1/6)
- CCBE1 (collagen and calcium binding EGF domains 1): Hennekam lymphangiectasia-lymphedema syndrome 1 (OMIM:235510)
- CTSK (cathepsin K): Pycnodysostosis (ORPHA:763, very rare)
- IL11RA (interleukin 11 receptor subunit alpha): craniosynostosis and dental anomalies (OMIM:614188, 8/8)
- ALX4 (ALX homeobox 4): Frontonasal dysplasia-alopecia-genital anomalies syndrome (ORPHA:228390, very frequent)
- AHDC1 (AT-hook DNA binding motif containing 1): AHDC1-related intellectual disability - obstructive sleep apnea - mild dysmorphism syndrome (OMIM:615829, 1/1)
- TWIST1 (twist family bHLH transcription factor 1): Saethre-Chotzen syndrome (ORPHA:794, very frequent); Saethre-Chotzen syndrome (OMIM:101400)
- SEC24D (SEC24 homolog D, COPII component): Cole-Carpenter syndrome 2 (OMIM:616294, 6/7)
- POLA1 (DNA polymerase alpha 1, catalytic subunit): X-linked intellectual disability, Van Esch type (ORPHA:163976, occasional)
- RAB23 (RAB23, member RAS oncogene family): RAB23-related Carpenter syndrome (OMIM:201000)
- FGFR3 (fibroblast growth factor receptor 3): Saethre-Chotzen syndrome (ORPHA:794, very frequent); Muenke syndrome (ORPHA:53271, frequent); Muenke syndrome (OMIM:602849, 33/49)
- GTF2E2 (general transcription factor IIE subunit 2): trichothiodystrophy 6, nonphotosensitive (OMIM:616943)
- EFNB1 (ephrin B1): craniofrontonasal syndrome (OMIM:304110)
- RNU12 (RNA, U12 small nuclear): craniosynostosis-anal anomalies-porokeratosis syndrome (OMIM:603116, 5/5); Craniosynostosis-anal anomalies-porokeratosis syndrome (ORPHA:85199, very frequent)
- RECQL4 (RecQ like helicase 4): Baller-Gerold syndrome (OMIM:218600, 1/6)
- MASP1 (MBL associated serine protease 1): 3MC syndrome 1 (OMIM:257920)
- P4HB (prolyl 4-hydroxylase subunit beta): Cole-Carpenter syndrome 1 (OMIM:112240, 2/2)
- BPNT2 (3'(2'), 5'-bisphosphate nucleotidase 2): chondrodysplasia with joint dislocations, gPAPP type (OMIM:614078, 2/8)
- SLC25A24 (solute carrier family 25 member 24): Gorlin-Chaudhry-Moss syndrome (ORPHA:2095, very frequent); Fontaine progeroid syndrome (OMIM:612289, 4/4)
- ERF (ETS2 repressor factor): craniosynostosis 4 (OMIM:600775, 3/8)

Further genes annotated to more specific terms (11):
- AMOTL1 (angiomotin like 1)
- CEP120 (centrosomal protein 120)
- DHRS3 (dehydrogenase/reductase 3)
- H4C9 (H4 clustered histone 9)
- MSX2 (msh homeobox 2)
- PIGO (phosphatidylinositol glycan anchor biosynthesis class O)
- SCUBE3 (signal peptide, CUB domain and EGF like domain containing 3)
- SMO (smoothened, frizzled class receptor)
- TCF12 (transcription factor 12)
- ZEB2 (zinc finger E-box binding homeobox 2)
- ZIC1 (Zic family zinc finger 1)
